# AUACACG

Organism: Rattus norvegicus
Source: miEAA, miRBase Seed family mature

microRNAs (1):
- rno-miR-485-3p
